hsa-miR-3140-5p
Homo sapiens, Harmonizome dataset TargetScan Predicted Conserved microRNA Targets

Link: http://www.targetscan.org/cgi-bin/targetscan/vert_70/targetscan.cgi?mirg=hsa-miR-3140-5p
Set type: microRNA
Association: target gene-microRNA associations predicted using conserved miRNA seed sequences
Measurement: association by computational motif search

Genes (430):
REEP3, RASGRP3, EGR1, CDH10, ABRAXAS2, BNC1, HSPA4L, PPFIBP1, DHX38, NDN, KDM5B, KDM6A, LUC7L3, WHAMM, OPCML, EIF4A1, CYS1, PPP4R3B, EVI2B, BMPR1B, FCHO2, DLX2, GFM1, LRRTM1, RBBP4,
FZD10, EML5, ATPAF1, ARCN1, PCTP, SPIN4, CHERP, BAG4, TSPAN9, TOM1L1, KLK4, NEDD4L, CACNA1H, LHFPL3, FAM13A, ZPLD1, KBTBD4, SLC2A1, SIX4, MIP, WDR20, TRERF1, DPH6, GPR88, PIP4P2,
INTS6L, BRWD1, OTUD3, SPCS2, ODR4, PRPS2, FLVCR2, STK38L, TM2D2, RECK, SMCHD1, TRIO, DHX40, INSR, ZZEF1, PPP2R5E, ZNF24, PRKAB2, TENT4B, INSM2, LCORL, RBM33, MED12L, SIAH1, LHX1,
EIF2S1, CPD, PDCD6IP, LCOR, GHSR, BICD2, YAF2, KDM7A, TNFAIP1, PLTP, GABRA4, STXBP5L, ZBTB37, DTNA, ADAMTS5, HIC2, NOD2, CNBP, PPP4R3A, LACC1, ING5, LPAR4, MAP3K1, MYO5A, TNFSF14,
STYX, MOB3B, SCRT2, PPM1E, TMEM170B, VAPA, SLC12A2, RAPH1, NEDD9, TNFSF15, SCRT1, PIP4K2C, MSANTD3, TM9SF4, OSTM1, EDEM3, STRN, OSBPL11, SNAP23, EMILIN3, C22orf46P, SGPP1, RIT1, TSC22D4, KLF4,
KCMF1, CREB3L2, GPBP1L1, UQCRB, TP53INP1, ZNF598, TRIL, ADCY9, SPRY3, ISL1, RASSF8, LIN52, KHDRBS1, CHD9, ACSL6, CRK, MTRF1, CEP68, B3GAT2, ANKS1A, ZSCAN29, SAR1A, SLC9A2, CD4, GAS7,
UTY, ZSCAN23, PGRMC2, BRPF3, FMN1, CFAP44, ABCG1, CDH2, DDX5, NEGR1, TIMM23, MTUS1, ARNT, TOB2, SLC7A14, UBE2G1, RTL3, NUP62CL, DPH5, EGLN1, CACNB2, SEC22B, ANGPT2, GABRA5, SULF1,
SH2B3, POLK, ADCY2, PCSK2, STAMBP, CNP, RYR2, SMARCC1, SNX1, TMEM132E, SNX24, KIRREL1, GPX3, UBE2K, CBFB, PAQR8, FHIP2A, AGFG1, SIM1, ASXL2, ZNF697, CAPRIN1, PTBP3, HOOK3, DNAJC16,
TRIOBP, POU2F1, PDCD7, HNRNPUL1, ESRRG, CEP128, WAC, SRSF1, CAMK1G, TRAF6, CRTAP, HOOK1, PDPK1, NOCT, SBNO1, CYP19A1, TGFBR1, TMEM229B, RCHY1, OLA1, FAM20B, FGF13, VGLL3, TCAF1, CDK5R1,
GABRA3, ANK1, RGS7BP, SEMA5B, KBTBD2, HNRNPA3, TNFSF8, NEFL, PCDH10, EZH2, PDE3B, WDR26, HIPK2, C11orf58, MREG, SLC71A1, ZNF280B, ANKRD34A, B3GAT1, C1QTNF3, KLK10, SDC4, PCNX1, ZFP62, KALRN,
SLC32A1, NUAK1, TRIB2, THAP3, ZNF609, QSER1, MAPK10, FAM234B, NUMBL, ZKSCAN5, REPS2, LNPK, AEBP2, CLOCK, ATP5MC3, PTK7, UBALD2, FGF9, LRP8, OSM, RBFOX2, CLDN12, MYOD1, ITGA6, TRPC5,
ANKRD12, KCNA1, RNF144A, FFAR4, ANKRD52, CPEB3, PEAK1, SPRED1, CLTC, DOCK3, TET2, AQP3, SLC2A3, ZBED4, SLC22A23, MAP3K3, PGP, TENM1, PHIP, USP46, TP53INP2, VASH2, ILF3, CACNA1I, ZFYVE16,
SLC7A6, ARID3B, CCNY, GPX6, PDLIM2, AP4E1, HCFC1, RBM12, ARK2N, TMEM201, HDGF, PGM3, SLC6A4, GMFB, PTBP2, SP1, DPY19L4, ERG, AIF1L, ACVR2B, SOX4, JPH1, TENT5C, FOXF1, VPS37B,
SASH1, MIER2, CDK17, GSG1L, SLF2, PABPC1L2A, RBM20, APLN, NCAM1, FEM1C, KPNA4, RUNX1T1, ZFAND3, DCX, SLAIN2, UBE2V1, TNPO1, RALGAPB, PEDS1-UBE2V1, ZNF652, VWA1, FAT3, CMTM4, PRP4K, SLC24A2,
DNAJB5, HMGB1, LRRC4, GRIK3, PEX2, CACNA1C, PIK3CD, SRGAP3, LIN54, BNC2, SSPN, BCL7A, LUZP1, TBC1D15, TGFA, LIN7C, RAB22A, NFATC3, POLR2F, TMEM135, ETV1, SLITRK4, ZNF710, FGD4, ESR1,
PIK3C2B, DNMT3B, PJA2, TET3, NDFIP2, ZC3H12C, MIB1, RAP1GAP2, PLAG1, BCL11B, NKAPD1, RAB11A, SPSB4, MICOS10, INO80D, TXLNB, VPS53, SHB, KLF13, TSHZ2, DCP1A, SOX6, KCNN3, ARHGAP26, MTDH,
CNTNAP2, PPARA, SLC8A1, RAB39B, LMOD1, RAP2B, UBN2, SHROOM4, CALU, DENND11, TCF4, FAM120C, ZKSCAN2, GNAT1, ZMAT3, CUX1, C1orf21, CHST6, NFIB, SEL1L, FSTL4, AAK1, RAB11FIP4, NPTX1, MLEC,
TNRC6B, ELAVL1, LRRC55, SH3TC2, MED1
